negative regulation of positive chemotaxis
Canis lupus familiaris, Gene Ontology annotations

Any process that stops, prevents, or reduces the frequency, rate or extent of the directed movement of a motile cell or organism towards a higher concentration in a concentration gradient of a specific chemical.

Identifier: GO:0050928
Synonyms: down regulation of positive chemotaxis; down-regulation of positive chemotaxis; downregulation of positive chemotaxis
Parent terms: is a negative regulation of chemotaxis; is a regulation of positive chemotaxis
Regulates: negatively regulates positive chemotaxis
Aspect: biological process
Evidence codes: IEA electronic annotation

Genes annotated directly (1):
- ANGPT2 (angiopoietin 2): involved in, IEA
